# mmu-miR-466f-5p

Organism: Mus musculus
Source: Enrichr library miRTarBase 2017
Set type: experimentally supported targets of a microRNA
Resource: http://mirtarbase.mbc.nctu.edu.tw/

Genes (21):
Tmem236, Ceacam1, Zfp641, Atm, Chst2, Baz2b, Rhod, Rsbn1l, Pten, Gdpgp1, Rasal2, Srp72, Ccdc169, Mfap3l, Map3k7, Ltf, Pogk, Eogt, Thsd4, Emc3, Neu1
